# anandamide

Organism: Homo sapiens
Source: Harmonizome dataset CTD Gene-Chemical Interactions
Set type: chemical
Association: gene-chemical associations by manual literature curation
Measurement: association by literature curation

A fatty amide obtained by the formal condensation of arachidonic acid with ethanolamine. (Chemical Entities of Biological Interest Ontology, CHEBI_2700)

Genes (21):
APP, BDKRB1, CD36, CNR1, CNR2, FAAH, FOS, IGF1, IL12B, IL1B, LEP, MAP2K1, MAP2K2, MAPK1, MAPK3, NOS2, PPARA, PTGS2, TNF, TRPV1, VEGFA

Link: http://ctdbase.org/detail.go?type=chem&acc=C078814
